Organism: Homo sapiens
Source: Harmonizome dataset TISSUES Text-mining Tissue Protein Expression Evidence Scores
Set type: tissue
Association: protein-tissue associations from automated text-mining of biomedical literature
Measurement: association by text-mining

Genes (1642):
ESR1 ERBB2 TP53 EGFR PGR AKT1 CCND1 BAX CASP3 ERBB3 ESR2 CDH1 CDKN1A ABCB1 MMP9 BRCA1 IGF1 ANXA5 CDK2 IGF1R PARP1 BIRC5 SRC CD44 ABCG2
AHR CASP9 CTSD MTOR CYP1A1 MMP2 MUC1 AKR1B1 CASP8 CASP7 CD24 BCL2L1 JUN HDAC9 CDK4 CYP1B1 PTEN PLAU ERBB4 CCNB1 TOP1 STAT3 BCL2 HSP90AA1 TNFSF10
TGFB1 TFF1 HRAS MDM2 GPER1 AR TYMS VEGFA H2AX GREB1 FN1 HIF1A CDK1 PHB2 EIF3A NME1-NME2 HEATR6 NME2 IGHV3-30 ZHX2 CDKN1B IGFBP3 FOS RB1 PTGS2
BRMS1 BRMS1L MMP14 HDAC1 GRB7 ATM RPS6KB1 BECN1 XIAP TNF EIF2AK3 AREG CXCL12 FOXA1 RAC1 RAC3 ZEB1 FASN GSTA1 IRS1 DNMT1 ABCC1 GSTA4 INS GSTA2
CAV1 GSTA3 ARSH PCNA H3-7 BCAR3 PLEKHB1 GSTP1 MIR21 CCN5 H3-3B H3-3A BCL2L11 VDR DIABLO YBX1 MMP1 HSD17B1P1 MAPK8 CDC25C PDZD4 CA9 PRKDC MAPK3 PTHLH
CDK6 MYC BRCA2 STS DNMT3B EPCAM MCRIP2 CDC42 KRT8 CXCR4 CDKN2A TERT PIK3CA GRB2 SMAD3 CDC25A TIMP1 EIF4EBP1 IGFBP5 ABCC3 NFKBIA CDH2 AIFM1 CSK HSD17B1
PLG HDAC6 CASP6 FGF2 PPIG SEBOX PPARG PXN SP1 GADD45A HSPA4 CHEK1 MIR10B INSR STAT5B TSPO PRLR PELP1 SKP2 TIMP2 KLK10 LOX PAK1 ETV4 BIRC2
CHKA RAD51 JAK2 RALA TNS1 NR3C1 BUB1B NCOR1 SMAD4 FASLG IGF2 BCAR1 SMAD2 TXN LGALS4 FLT1 SPHK1 TMX2 ODC1 CTTN PLK1 ALB PRDX5 ESRRA PTPN11
ETS1 DHFR KRT19 PTPA PTK6 NUCLEOLIN CRYZ CAT FADD BIRC3 F2 TGFB2 SFN IGFBP2 VEGFC UGCG FGFR2 SOD2 LGALS3 ZEB2 MIR221 TMEM134 NOTCH1 FGF1 MET
CARM1 SNAI1 GPX1 RARS1 AKT2 TF SCGB2A2 SULT1E1 CCNE1 ID1 IL6 MMP11 RARA WWP1 STAT1 CCN1 RARB KRT18 NQO1 THBS1 ELAVL1 CALM3 CALM2 SMPD3 CALM1
FOSL1 HBEGF PDCD4 TBX1 S100A4 CASP2 PRL TFRC FOXM1 ITGA2 ING1 MMP7 MTDH DNTT HMGA1 PTPN12 CTSB BARD1 HNF4A SLC2A1 TWIST1 GAPDH GLB1 EPHA2 TOP2A
BCAS1 PHB1 RNASEH2A RASSF1 HDAC3 GDF15 SPP1 NRG1 CCNE2 RELA EGR1 MMP13 CSN1S1 KDR TGFBR1 TUBA1A RET SIRT1 PIP MX1 ZNF217 S100A7 F3 TGFBR2 BIK
MAP1LC3B NEK2 DECR1 PEPD HSD17B2 FGFR1 CDH11 TFAP2A BNIP3 LEP SHBG RNF115 BSG MRPL32 KLK5 BAG1 TYRO3 SDC1 PTPRD NOTCH4 SPHK2 KRAS DNAH8 ILK EIF4E
SNCG H4C3 H4C2 H4C1 H4C6 H4C5 H4C4 H4C12 H4C11 H4C9 H4C8 H4C15 H4C14 GPX4 MIR222 H4C13 H4C16 SERPINE1 SLC5A5 MBTPS1 DIRAS3 PFN1 PKN1 CREBBP SULT1A1
ZNF703 GPX5 PRMT2 EBAG9 PPM1D MTA1 CREB1 CXCL8 CYP1A2 CLDN6 HGF NCOA1 PRKN MAPK1 MAPK14 CTCF HSD17B6 NDRG1 PDCL2 FBXO17 CCND3 ERP29 EZH2 XBP1 PIN1
HIC1 NRIP1 HPGDS ATG7 HLA-A IRS2 GSTM2 IQGAP1 BTC WWOX PLD2 SRSF1 EZR SARS1 NCOA2 ACTG1 NRAS SMARCE1 ACTB THEMIS2 DDIT3 MKI67 CCNA2 MIR203A MMP3
PCGF2 TOP3A MIER1 HSPB1 SRPRB GSN SPDEF ZBTB10 ATG5 ENDOG CCN2 IGFBP1 JAG1 MAP4 AK6 STAT5A HDAC2 DCTPP1 KLK6 ANXA2 MACROD1 TFAP2C SMUG1 TNFRSF11B FBLN1
NMU PGRMC1 MAP3K20 TRERF1 SAFB FGFR4 CTNNB1 WNT5A PSMD11 EFNA1 CDK7 RPS6 LGALS3BP MVP SNAI2 NCOR2 GRP ALDH3A1 TRIM25 HSP90B1 XRCC6 FANCF SPRING1 FGF4 CD82
APAF1 NEDD9 ATR EPHB6 ATF3 AURKB BNIP3L PCCA STMN1 TYMP KAT2B ENO1 TNFRSF10B ELF3 ARID4A CASP10 NR1I2 ALPL TGM2 PML CCNG2 COMT JAK1 AKT3 LAMTOR5
HK2 RRAS CFLAR NRG2 ARNT OSM CCNA1 ST8SIA1 SHMT1 PTPN3 ALPG PEBP4 CEACAM1 ALPP HID1 RBBP8 KISS1 HSF1 BBC3 MSN PLAT PPID BUB1 STK11 MMP17
NCOA3 CTSS CDC25B CDC37 MIR17 DLX4 CUL1 MYL9 RTN4R CDC20 WNT1 HPSE COPS5 BCAS4 LOXL2 MGST1 CASP4 IBSP RRP1B WNT3A MIR26B BMI1 HMOX1 PPP2CA CTBP1
NHERF1 ERN1 CDKN1C SLC39A6 DACH1 DKK1 BMP6 TNFRSF1A MAP2K1 SMPD2 SENP5 SFRP1 NDRG2 PI3 GNRH1 AKR1C2 PTPN1 IL2 E2F1 AGR2 TSG101 ABCF2 IL1B CALCR PKM
CARD17P MFGE8 RCC1 NANOG KMT5C POR TNC ICAM1 ITGB3BP CRABP2 GJA1 ADAM17 ATF4 MMP10 CEBPD CILK1 CTNND1 CCND2 E2F4 NFE2L2 MAPK9 SST RERG PCYT2 DICER1
GSK3B EIF2S1 XPO1 SERPINB5 SLC49A4 ADAM10 MIR183 ACD AXIN1 FSCN1 IRF1 LMTK3 USF1 LDHA JUP CSE1L CCAR2 BCAS3 TPD52 BTG2 F8A1 F8A2 MTA3 ITGB1 MAP3K5
HELB PSPC1 KIF14 POU4F2 PRIMA1 UBE2B BCL2L12 S100A14 SOX2 VCL TAF2 ETS2 CIP2A CALR COL18A1 KLK3 CTRL HOXA5 CDCP1 NPM1 SGK1 FHL2 FBXW7 HBA1 RELB
RHOB PLEK P4HB FKBPL UQCRH TIAM1 DDX5 WASF3 MT1G RAB25 GRN SULF2 RAD21 HBA2 LEPR ST13 RAP1A IL11 GART LIMK1 LRP6 DAB2 CYP26A1 PPARA IFNA1
ARIH1 KAT7 ENPP2 G3BP1 MT1E CCNC RDX DNMT3A CYP4Z1 ZNF224 SCX DLC1 HAS2 GABARAP CLU NME3 ANXA1 MAPT RAC2 AKR1C3 SLC44A1 ARF6 FOXO1 DROSHA LYVE1
MIR146A EIF3H CBR1 RRM2B SULT2A1 IGFBP6 TGFB3 KPNA2 DNASE1 IKBKB UBR5 YPEL3 MAP2 RHAG PSG5 DES EPOR PTN NELFB WEE1 TAP1 CA12 AKR1C1 CITED2 ATF2
PLCG1 S100P ATF6 SELE NME1 TBX2 MRE11 MYOF YY1 PDPK1 PLP2 GABARAPL1 RACK1 OSGIN1 SLC25A26 CA4 PRMT1 ALOX5 TRAF3 SETD6 CCR4 PSMC6 TXNIP NR2F2 TP53AIP1
YES1 CLDN1 ZNF451 BRF1 BCAS2 KRT5 TXNL1 PEBP1 RAD51D CSF1R FKBP4 SLC2A12 LTF SERPINB1 FGF7 SET NRP1 KLK14 AXL RUNX2 HNRNPL MUC4 RECK KMT2B IFNB1
TENM4 PGK1 TRPS1 PTTG1 GATA3 CSF2 GLI1 SDC2 MTHFS CTSL BTG3 NR0B2 MCM7 MIR31 IL1A ARHGAP1 HNMT HNRNPC AFP IARS1 SYK RPS6KA2 CHMP2A PRIM1 LYN
DUSP3 MST1 BHLHE40 CSNK1E UBE2H FURIN USF2 CHFR LIG1 SQSTM1 PRDX1 PRSS23 ST6GALNAC1 CDK9 RHBDD2 SIAH2 SRA1 RAD51C SIX1 TOB1 WT1 SEPTIN9 BAK1 FOXP2 SMARCA4
SLC16A3 SYNE1 MTAP EPHB4 GSDMB CBX5 CLDN7 TIGAR TGM1 ST3GAL1 KDM1A CIB1 APPBP2 QSOX1 MCM3 HSPA8 WNT10B KLF8 ADAM12 TOP2B RHNO1 HNRNPDL RAB6C MACROH2A1 NDUFAF4
KIF11 PRDX6 GLO1 KLHL27 BMP2 OLA1 SCUBE2 CSN2 ST14 LDHB SOCS2 CCL2 CSPG4 EP300 CAPRIN1 NOTCH3 JAK3 CXCL1 RAB27B AGO2 DDX19B PROM1 C19orf48P DDX17 TAFA1
TK1 FLOT2 ADAM9 CD34 SLC35A2 SREBF1 FOXC1 NFYA PYHIN1 CASR CNTN5 ADAM15 ATP2C1 CLCA2 WNT2B ANTXR1 MROH8 AURKA JUND CPD ECM1 SLC16A4 KLF5 VIM CUL3
OXTR SIAH1 RAPH1 SMARCC1 APOD FOLH1 TBX3 REL GIPC1 DNAPTP3 FRAT2 ICMT CTCFL KLK13 CNOT7 TPD52L1 PLD1 TJP1 MIR19A EEF2 ITGA6 PRKD1 FYN FTH1 LRRC59
SLC25A16 FZD10 PPP1R18 PRMT6 H2AC17 NR5A2 YBX3 CBR3 MIR210 YWHAZ H2AC11 GZMB RRM1 CAPNS1 PABPC1 EIF4B RABL3 PIP4K2B RPS6KA5 GDF3 CEMIP CBL ALCAM F11R NME4
RPTOR PIK3CB HOXB7 PTK2 UGT1A1 LIG4 FARP1 RNF31 ADIPOR1 IGF2R MMP16 PAEP ACSL4 SEL1L MTA2 F10 SKP1 NPEPL1 LONP1 GINS2 LRRC49 THAP10 TRPM7 LIMA1 MIR148B
ING4 GIGYF1 BCL2L2 CD55 CCNG1 USP32 CAMK2B MIR100 MTO1 HOXD10 PDZK1 SUMO3 SLC39A9 ORAI3 RHOXF1 IL4 CYP27B1 GPN3 NBN RASD1 RARRES1 ATG12 MMP27 EEF1A2 TUG1
EEF2K TXNRD1 ABHD17A ABHD17AP1 PLEKHA8 PDCL PFKFB4 CCL5 HYAL2 VASP KLF4 MN1 BANP AHRR CISH LCOR HSD3B1 SIPA1 MAGED4B MAGED4 SDC4 TMCO4 TIMP3 PTMS PLEKHG6
PPARD AIRIM CAAP1 PRDX3 WNT8A SERPINB9 HK1 FLOT1 CA2 GLCE WNT6 CYP19A1 ABCC5 CALCA KEAP1 ANGPT2 AMMECR1 TMEM65 CTSC VEGFD LCN2 LGALS1 ELOB SOCS4 CEBPB
PIK3R1 NUMA1 L3MBTL4 SRF WNT3 CDKN3 SCYL3 TFF3 TFF2 PHGDH NFIB RBP1 ARHGDIB BUB3 HLA-B SMPD1 PPIB FTSJ1 NUS1 POLDIP3 GRB14 UGT1A4 SOCS7 KLK11 CAPG
MAPK6 TRADD SUMO2 ZBTB7A AHCY UBE3A RXRA CEACAM6 RAD9A HNRNPK MX2 ANK1 CASP14 IFNA2 MMP25 RAB31 EGR3 MAD2L1P1 RBBP4 MAP2K4 FOXO3 GPS2 ARRB1 RASL10B FAIM2
ADAM28 IGFBP4 LAMTOR3 RPSA PTPN13 BEX3 CST6 MIR25 SOWAHC RRAS2 H2BC17 SIRT2 CWC25 CSNK1A1 HDAC8 HMGA2 DDR1 MTHFD2 CYP24A1 PRSS50 PTPN6 LZTS1 BHLHE41 PDGFD SULF1
CALML5 UBE2C TAS2R20 ARID1A ENG TP53INP1 THRA MT2A EXOSC6 CPSF7 CDC7 PTPRG KBTBD7 GNAS STC2 DAPK2 TPM1 ZNF350 FCGR1A H2AC14 H2AC7 NAT1 H2AC12 ADCY2 HMGB1
CAST H2AJ SPARC ARL2 HNRNPD MYBL2 DBF4 MACROH2A2 SATB1 SAFB2 MMP12 ZNF347 H2AB1 FTL H2AZ2 PTGER4 STK3 H2AB2 CD4 GRHL2 RICTOR ZBTB14 TAFA4 HSPH1 GSR
PPP1R12A EGLN2 PBK TSC2 UTP20 STARD10 NR1H4 IGFBP7 GTF2F2 TYR TACC1 H2AC8 H2AC4 MCM5 GLS GGPS1 NGDN XRCC3 PLAAT4 DNAJA1 HPX HECW1 SMPD4 PIK3C3 TMEM45A
SFRP2 GABRE RXRB SRARP HEPACAM L1CAM TBP MGAT5 MECP2 PIBF1 NRF1 PFN2 PKD1P6 SIRT3 MRPS7 CD9 CDK8 PDGFRB ASAH1 GHRH EVL CD40 TRIP10 DCPH1 BMP7
RUNX3 CYP4X1 MAGEA12 TMEM11 SAMTOR C15orf32 ANGPTL4 LEF1 ZYX SOCS3 LOXL4 GRPR BNIPL CAMKK2 H2AC20 MYB WNT2 H2AC18 H2AC19 HPRT1 IPO7 KLF10 RGS16 SMARCA2 BCKDHB
ANXA4 CNOT9 MIR145 NFIC MIR27B OSMR HAS3 PSMB7 NSD3 NFIX MAD2L1 RPL19 BST2 STAT6 ASH2L EEF1A1 MMP19 TFPI IL24 FGFBP1 PNCK GPI MGAM ANKRD12 PTPRJ
CCNB2 PTS CD59 SAT1 PADI4 PRC1 UGT1A8 ANKRD46 HSD11B2 BMPR1B RNASEL ID4 EDNRB FBXL17 PSME3 ABCC11 TNFRSF10A NOA1 IGFBPL1 ABCB6 ZC3HC1 SLC28A1 DKK3 ARRB2 RIPK1
WNT8B WNT7B UBA1 KRT17 NDUFA1 NKD1 S100A8 MAGED1 ATP6V1C1 SMAD7 FUT4 GDPD5 GPRC5A KIF2C RPS6KA1 SERTAD1 CD46 ANAPC4 HS3ST2 SYAP1 ERCC1 FZD1 XRCC1 SLTM HUNK
UGT1A10 TKTL1 PLEKHF2 CDK15 NOTCH2 B4GALT1 CRK SPINT1 NMI RGL4 MED14 KLHDC7B ARHGDIA PA2G4 STK26 SRPK1 UGT2B15 FRAT1 NECAP2 ITGB4 EGLN3 BEX2 CDH5 PPP1R15A ASPN
KIFC3 ELOC BTG1 SMYD3 RPLP0 KLK2 FGFR3 MMP28 GLS2 ATP5PF VAV2 AKIP1 SSTR2 GABRP SH2D3C DDIT4 GPAT2 SLC29A1 CLDN20 KCNJ3 CPA2 PARP2 CFAP53 MAZ ZC3H10
MED4 EPB41 VHL STC1 TRPC6 NNMT UGT1A6 UGT1A9 BEX1 DDB2 RAD50 C6orf62 CENPF SLC9A7 SLC16A1 ARID3B CAMK2G PRKD3 MIR22 SNX33 TYW2 CXCL10 PLA2G1B TUBB2A SULT2B1
GSTM3 PARG OGDHL LDB3 ARSB HSPD1 MMP26 PMAIP1 SETD7 CAVIN1 PPP1CA BCCIP NOP53 ARHGAP35 PFN4 GSTM1 UPRT CFTR LAMB3 TSPAN12 WASH6P RARG OCLN LRRC26 TRAPPC2L
MYBL1 TRIB3 TRIM24 UBE2S P4HA2 CDC6 IFI16 ATAD3B NR4A1 CXCR3 SLC2A13 SIDT1 SLC25A6 TNFRSF12A CPEB4 GDF2 WNT5B ABCB4 CAV2 FGF8 ATP6V0E1 HOXA10 MAF PFKFB3 CD74
TAGLN2 MAP1LC3B2 CLIC1 ELK1 SLC30A9 KHDRBS1 EN2 CD151 NR2F1 SOS1 NBPF10 UGT1A5 MIRLET7B SNX24 TNFRSF21 EREG HYAL1 PRF1 PKD1 ITGA5 PLAUR OGT CLDN4 FASTKD2 DPYD
STARD13 PSEN2 PPFIA1 RB1CC1 MRTFA PSMD10 TTC4 FABP3 UGT1A3 ANGPT1 F2RL1 EPSTI1 ZNF146 SLC25A33 TASP1 TTC9 PDIA6 DCN SRP72 ERLIN2 SMURF1 RNASE1 S100A2 CANX AASDHPPT
ELANE ZNF14 MS4A1 TCF7 STX8 FNBP1 MCL1 CD80 HPGD ACP3 CSF1 MTUS2 AZU1 PSMB6 NDUFB10 TM9SF3 G6PD DNM2 THRB SASH1 POT1 NOTCH2NLA EMILIN2 RNF123 FOLR2
MSH2 CDKN2AIP PLAC1 PAWR RUNDC3B CTBP2 H2AC13 H2AC15 ARHGEF1 ARF3 WNT11 MIR107 FBXO39 HECTD3 CYP2D7 RFC3 UCA1 RHEB KDM4A PPP1R13B PLPP2 TNFSF11 NEU3 PSMC5 KISS1R
SOX4 MYEOV FGD6 H2AC6 RSU1 TAF1L PDGFB MPZL2 MLLT1 MDK BCAP31 KLK8 GPATCH2 NTHL1 PHF20L1 GPC1 PTPN2 FAM133A PLSCR2 SMOX ATP2B1 EPO FPGS NECTIN4 ABCC2
RNF5 HOXA7 CNOT12 MCAM GGH E2F3 CYP2D6 FHIT ADAM23 GSDME RABL6 TMEM115 SLC39A10 SKOR2 KCNJ5 GFPT2 TNFRSF10D CSF2RB LPAR2 KCNJ12 SERPINA3 ARV1 ST3GAL6 CITED4 ELAPOR1
URI1 CBR4 MNAT1 GDI2 SMS CAPN11 PLEKHF1 H1-3 TIMM50 TIMM23B LMNB1 ARHGAP8 KCNN3 ZNF410 DUSP4 P4HA1 RASGRP3 ARK2C KIFC1 ADGRF5 PKD1L1 TMEM132D ZMYM4 ARHGAP18 LPAR3
C19orf12 ARHGAP32 SLCO2B1 POP4 PPP1R13L MTTP NOC2L CLCN3 LIMD1 KCTD1 KIF1C TSPAN5 CYFIP2 NR1D1 PIP4K2A SPMAP2 NPY5R TTK STARD3 NANOS1 KLK4 LTBP4 MED24 TIMM23 RNF152
GALNT1 DHPS TAOK1 AKAP4 MKNK2 HLF MTMR11 SLC25A43 GPRC6A RAPGEF1 PTPN18 NDUFC2 MKNK1 MAP3K3 TENT5A TBXT STYK1

Set: breast cancer cell line
